# Prrxl1

Organism: Mus musculus
Source: miEAA, miRTarBase mature

microRNAs (7):
- mmu-miR-1967
- mmu-miR-3086-3p
- mmu-miR-344f-3p
- mmu-miR-365-3p
- mmu-miR-3961
- mmu-miR-5113
- mmu-miR-681
